GO Biological Process Annotations 2023
Organism: Homo sapiens
Source: Harmonizome
curated annotations of genes with biological processes

ATRX (positive regulation of telomeric RNA transcription from RNA pol II promoter)
RPRD1A, RPRD1B, SUB1 (promoter clearance during DNA-templated transcription)
ABL1, PDGFRB, PTPN1 (platelet-derived growth factor receptor-beta signaling pathway; A series of molecular signals initiated by the binding of a ligand to a beta-type platelet-derived growth factor receptor (PDGFbeta) on the surface of a signal-receiving cell, and ending with regulation of a downstream cellular process, e.g. transcription. (Gene Ontology, GO_0035791))
PDGFA, PDGFB, PDGFRB (regulation of metanephric mesenchymal cell migration by platelet-derived growth factor receptor-beta signaling pathway; Any process that modulates the frequency, rate or extent of regulation of metanephric mesenchymal cell migration, by platelet-derived growth factor receptor-beta signaling pathway. (Gene Ontology, GO_1900238))
FOXA2, NCOA1, USF1, USF2 (carbon catabolite activation of transcription from RNA polymerase II promoter; Any process involving carbon catabolites that activates or increases the frequency, rate or extent of transcription from an RNA polymerase II promoter. (Gene Ontology, GO_0000436))
BAG3, CITED2, JUN, NCK1, SIRT2, VHL (negative regulation of transcription from RNA polymerase II promoter in response to stress; Any process that decreases the frequency, rate or extent of transcription from an RNA polymerase II promoter as a result of a stimulus indicating the organism is under stress. The stress is usually, but not necessarily, exogenous (e.g. temperature, humidity, ionizing radiation). (Gene Ontology, GO_0097201))
CRHR1 (regulation of adenylate cyclase activity involved in G protein-coupled receptor signaling pathway; Any process that modulates the frequency, rate or extent of adenylate cyclase (AC) activity that is an integral part of a G-protein coupled receptor signaling pathway. (Gene Ontology, GO_0010578))
FGFR2 (fibroblast growth factor receptor signaling pathway involved in hemopoiesis; The series of molecular signals generated as a consequence of a fibroblast growth factor receptor binding to one of its physiological ligands, which contributes to hemopoiesis. (Gene Ontology, GO_0035603))
CHGA, F2, GRP (positive regulation of phospholipase C-activating G protein-coupled receptor signaling pathway; Any process that activates or increases the frequency, rate or extent of phospholipase C-activating G-protein coupled receptor signaling pathway. (Gene Ontology, GO_1900738))
GATA3 (regulation of glial cell-derived neurotrophic factor receptor signaling pathway involved in ureteric bud formation; Any process that modulates the frequency, rate or extent of glial cell-derived neurotrophic factor receptor signaling pathway involved in ureteric bud formation. (Gene Ontology, GO_2000733))
NUCKS1 (modulation by host of viral RNA-binding transcription factor activity)
ERCC4 (regulation of double-stranded telomeric DNA binding)
ANKRD2, ARNT, ATF4, HIF1A, HMOX1 (regulation of transcription from RNA polymerase II promoter in response to oxidative stress; Modulation of the frequency, rate or extent of transcription from an RNA polymerase II promoter as a result of a stimulus indicating the organism is under oxidative stress, a state often resulting from exposure to high levels of reactive oxygen species, e.g. superoxide anions, hydrogen peroxide (H2O2), and hydroxyl radicals. (Gene Ontology, GO_0043619))
NR1H4 (nitrogen catabolite activation of transcription from RNA polymerase II promoter; A transcription regulation process in which the presence of one nitrogen source leads to an increase in the frequency, rate, or extent of transcription, from an RNA polymerase II promoter, of specific genes involved in the metabolism of other nitrogen sources. (Gene Ontology, GO_0001080))
POLR1E, TAF1B, TCOF1 (nucleolar large rRNA transcription by RNA polymerase I; The synthesis of the large ribosomal RNA (rRNA) transcript which encodes several rRNAs, e.g. in mammals 28S, 18S and 5.8S, from a nuclear DNA template transcribed by RNA polymerase I. (Gene Ontology, GO_0042790))
HAND2 (positive regulation of transcription from RNA polymerase II promoter involved in norepinephrine biosynthetic process; Any positive regulation of transcription from RNA polymerase II promoter that is involved in norepinephrine biosynthetic process. (Gene Ontology, GO_2000763))
CAVIN1, NKX2-1, POLR1H (termination of RNA polymerase I transcription; The process in which the synthesis of an RNA molecule by RNA polymerase I using a DNA template is completed. RNAP I termination requires binding of a terminator protein so specific sequences downstream of the transcription unit. (Gene Ontology, GO_0006363))
EGF (epidermal growth factor receptor signaling pathway via MAPK cascade)
CREB3, XBP1 (positive regulation of transcription from RNA polymerase II promoter involved in unfolded protein response; The activation of genes whose promoters contain a specific sequence elements such as the unfolded protein response element (UPRE; consensus CAGCGTG) or the ER stress-response element (ERSE; CCAAN(N)9CCACG), as a result of signaling via the unfolded protein response. (Gene Ontology, GO_0006990))
GNL3, GNL3L, MACROH2A1 (regulation of protein localization to chromosome, telomeric region)
COL4A2, COL4A6, DDR1, DDR2, UBASH3B (collagen-activated tyrosine kinase receptor signaling pathway; A series of molecular signals initiated by the binding of collagen to a receptor on the surface of the target cell where the receptor possesses tyrosine kinase activity. The pathway ends with regulation of a downstream cellular process, e.g. transcription. (Gene Ontology, GO_0038063))
GRM4, GRM7, GRM8 (adenylate cyclase-inhibiting G protein-coupled glutamate receptor signaling pathway; The series of molecular signals generated as a consequence of a G-protein coupled glutamate receptor binding to its physiological ligand, where the pathway proceeds with inhibition of adenylyl cyclase and a subsequent decrease in the concentration of cyclic AMP (cAMP). (Gene Ontology, GO_0007196))
GSK3A, LRPAP1, MRAP2, PRKCA (positive regulation of adenylate cyclase-activating G protein-coupled receptor signaling pathway)
PDGFA, PDGFRA (platelet-derived growth factor receptor-alpha signaling pathway; A series of molecular signals initiated by the binding of a ligand to an alpha-type platelet-derived growth factor receptor (PDGFalpha) on the surface of a signal-receiving cell, and ending with regulation of a downstream cellular process, e.g. transcription. (Gene Ontology, GO_0035790))
CHRM1, CHRM2, GNA15 (phospholipase C-activating G protein-coupled acetylcholine receptor signaling pathway; The series of molecular signals generated as a consequence of a G-protein coupled acetylcholine receptor binding to its physiological ligand, where the pathway proceeds with activation of phospholipase C (PLC) and a subsequent release of inositol trisphosphate (IP3) and diacylglycerol (DAG). (Gene Ontology, GO_0007207))
FGF10, FGFR2 (fibroblast growth factor receptor signaling pathway involved in mammary gland specification; The series of molecular signals initiated by binding of a fibroblast growth factor to its receptor on the surface of al cell in the epidermis resulting in the formation of the mammary line. The mammary line is a ridge of epidermal cells that will form the mammary placodes. (Gene Ontology, GO_0060595))
ADCY8, OPRD1, OPRK1, OPRL1, OPRM1 (G protein-coupled opioid receptor signaling pathway; The series of molecular signals generated as a consequence of an opioid receptor binding to one of its physiological ligands. (Gene Ontology, GO_0038003))
SETX (positive regulation of termination of RNA polymerase II transcription)
CITED2, SIRT2, VHL (negative regulation of transcription from RNA polymerase II promoter in response to hypoxia; Any process that decreases the frequency, rate or extent of transcription from an RNA polymerase II promoter as a result of a hypoxia stimulus. (Gene Ontology, GO_0061428))
BDNF, NFATC4, NTRK2, RAPGEF2 (brain-derived neurotrophic factor receptor signaling pathway; The series of molecular signals generated as a consequence of a brain-derived neurotrophic factor receptor binding to one of its physiological ligands. (Gene Ontology, GO_0031547))
